# choroid plexus papilloma

Organism: Drosophila melanogaster
Source: Alliance of Genome Resources disease annotations
Evidence codes: IEA electronic annotation

A usually benign neoplasm that arises from the cuboidal epithelium of the choroid plexus and takes the form of an enlarged CHOROID PLEXUS, which may be associated with oversecretion of CSF. The tumor usually presents in the first decade of life with signs of increased intracranial pressure including HEADACHES; ATAXIA; DIPLOPIA; and alterations of mental status. In children it is most common in the lateral ventricles and in adults it tends to arise in the fourth ventricle. Malignant transformation to choroid plexus carcinomas may rarely occur. (Adams et al., Principles of Neurology, 6th ed, p667; DeVita et al., Cancer: Principles and Practice of Oncology, 5th ed, p2072)

Associated genes (1):
- p53 (p53): implicated via orthology, IEA based on TP53 (Hsa)

Identifier: DOID:2626
Synonyms: childhood choroid plexus papilloma; choroid plexus papilloma, no ICD-O subtype; choroid plexus papillomas; CPP; papilloma of choroid plexus; papilloma of the choroid plexus
Parent terms: is a central nervous system benign neoplasm; is a papilloma; is a cerebrovascular benign neoplasm; is a Choroid Plexus Neoplasms
